Gene list: Colon HTC-116 BTO:0001109 120307 mHCT116 iTRAQ-1
Species: Homo sapiens
Database: Enrichr library ProteomicsDB 2020
Set type: proteins with high abundance in a cell line or tissue by mass spectrometry
Resource: https://www.proteomicsdb.org/

Genes (1371):
A2M AAAS AARSD1 AATF ABCC1 ABHD10 ACACA ACAD10 ACOT11 ACOX1 ACSF3 ACSL3 ACSL4 ACTR10 ACTR1B ACTR6 ACTR8 ACYP1 ADAM15 ADAM17 ADAM9 ADAT1 ADK ADNP2 ADPGK
AFG2B AFM AGAP3 AGO3 AGPAT2 AGPAT4 AHDC1 AHR AIF1L AIMP2 AKAP12 AKT1 AKT1S1 AKTIP ALG6 AMDHD2 AMOT ANAPC1 ANAPC4 ANAPC5 ANAPC7 ANKMY2 ANKRD40 AP1G2 AP1S3
AP2A2 AP3D1 APBA2 APBB2 AREG ARF6 ARFIP2 ARHGAP12 ARHGAP29 ARHGAP39 ARHGEF10 ARHGEF16 ARIH1 ARK2N ARL2 ARL2BP ARL6IP4 ARMC6 ARRDC1 ASCC2 ASMTL ASNS ASRGL1 ATAD1 ATF1
ATF7 ATF7IP ATG13 ATG16L1 ATG4B ATG5 ATG7 ATN1 ATP11B ATP13A3 ATP5MF ATP6V0A1 ATP6V1C1 ATP6V1D ATP6V1F ATPAF2 ATR ATXN2 ATXN3 AUH AURKA AZI2 B3GNT2 BAG3 BAG4
BAIAP2 BAIAP2L1 BARD1 BAZ1B BBX BCAS2 BCAS3 BCCIP BCL2L1 BCL7B BCOR BLTP3A BMI1 BOLA1 BOP1 BPTF BRAP BRAT1 BRD1 BRD2 BRD7 BRD9 BRIX1 BRPF1 BRWD1
BUB1 BUB1B BUD31 C11orf68 C18ORF21 C1orf122 C1orf198 C1orf52 C5orf22 C6orf89 C8orf33 CABIN1 CABP7 CALB2 CAMK1D CAMK2G CAMSAP2 CAMSAP3 CAPN2 CARD10 CASKIN2 CASP7 CASP8 CASZ1 CAV1
CAV2 CBFA2T2 CBX2 CBX8 CC2D1A CCDC134 CCDC59 CCDC6 CCDC71L CCDC85C CCDC9 CCND1 CCNL2 CCNT2 CD109 CD151 CD320 CDC123 CDC23 CDC25B CDC25C CDC34 CDC37 CDC40 CDC42BPA
CDCA2 CDCP1 CDH3 CDIPT CDK18 CDK2AP1 CDK4 CDK9 CDKN1A CDS2 CDT1 CELF1 CENPS CEP290 CGGBP1 CHAC2 CHAF1A CHAF1B CHD7 CHEK2 CHPF CHTF18 CHUK CHURC1 CKAP5
CKS1B CLEC3B CLK4 CLN5 CLPTM1 CMC2 COG1 COG4 COG6 COIL COLGALT1 COPS5 COPS8 COX11 COX15 COX16 COX7B COX8A CPA4 CPNE2 CPNE8 CPOX CPSF2 CPSF3 CRADD
CRK CRNKL1 CSNK1A1 CSNK1D CSNK1G1 CSNK1G3 CSNK2A1 CSNK2A2 CSPP1 CTDSP1 CTDSPL CTIF CTNNBL1 CTR9 CTU1 CTU2 CUEDC1 CUL3 CUL4A CUL5 CUTC CWF19L1 CYB5R2 CYBRD1 CYFIP1
CYSTM1 DAPK3 DBR1 DCAF13 DCAF7 DCBLD2 DCP1A DCTN4 DCTPP1 DCUN1D1 DCUN1D3 DCUN1D5 DCXR DDA1 DDHD2 DDR1 DDX20 DDX28 DDX31 DDX41 DDX46 DDX47 DDX49 DDX55 DERA
DERL1 DFFB DGCR8 DGKQ DHPS DHRS1 DHX29 DHX30 DHX32 DHX33 DHX34 DHX35 DHX57 DHX8 DIAPH2 DIAPH3 DICER1 DIMT1 DIP2A DIS3L2 DLG1 DLG3 DNAAF10 DNAJB1 DNAJB12
DNAJB2 DNAJB4 DNAJC11 DNAJC16 DNAL1 DNMBP DOCK1 DOCK6 DOCK7 DOCK9 DOHH DPCD DRG1 DSC2 DUS1L DUS3L DUSP11 DUSP12 DVL2 DYM DYNC1LI2 DYNC2I2 DYRK1A E2F4 ECHDC1
EDC4 EDRF1 EGFL7 EIF1AD EIF1AX EIF1B EIF2B3 EIF3A EIF3D EIF3F EIF3M EIF4E EIF4G2 EIF5 ELAC2 ELL ELMO3 ELMOD2 ELP1 ELP3 ELP6 EMC2 EMC3 EMG1 ENOSF1
ENPP4 ENTPD5 EP400 EPC1 EPCAM EPHA2 EPHB6 EPHX2 EPN3 EPS8L2 ERAL1 ERC1 ERCC2 ERCC3 ERCC6 ERCC6L ERGIC3 ERLEC1 ESRP1 EVI5 EVPL EXOC5 EXOC6B EXOC8 EXOSC1
EXOSC2 EXOSC3 EXT2 EYA3 EZR F3 FAAP100 FAHD1 FAM111A FAM120B FAM3C FAM91A1 FANCG FANCI FAR1 FASTKD1 FAT1 FBLN1 FBXL12 FBXO11 FBXO2 FBXO21 FBXO3 FBXO38 FBXO44
FBXO45 FCER1G FCF1 FCHO2 FCHSD1 FEM1B FER FERMT1 FERRY3 FHIP2B FHIT FIBP FMNL2 FMR1 FNTB FOCAD FOSL1 FOXK1 FOXO3 FOXRED1 FPGS FRA10AC1 FRAS1 FTO FUCA2
FXR2 G3BP2 GAA GABARAP GABARAPL2 GADD45GIP1 GAL GALE GALNS GAMT GAN GAPVD1 GAR1 GAS6 GAS7 GATC GCAT GDA GDAP1 GDF15 GDPD1 GDPGP1 GEMIN4 GFER GFM2
GHDC GINS2 GINS3 GLE1 GLTP GMEB1 GMNN GNA11 GNA13 GNL1 GNL2 GNPDA2 GOLGA4 GPAT3 GPC1 GPD2 GPN1 GPN3 GPRC5A GRB10 GRPEL1 GRPEL2 GRWD1 GSTK1 GSTZ1
GTF2B GTF2F1 GTF2H4 GTF2IRD1 GTF3C1 GTF3C5 GTPBP10 GTPBP3 GTPBP4 GTSF1 GXYLT1 HAX1 HDGFL2 HECTD1 HELZ HERC1 HERC2 HGFAC HIKESHI HIP1R HMG20B HOOK1 HOOK2 HPS3 HSCB
HSD17B11 HSF1 HSPA12A HUS1 HYCC1 HYPK IARS2 IBA57 ID1 IFT122 IFT74 IGFBP2 IL18 IMP3 IMP4 IMPDH1 INO80B INPP4A INPPL1 INTS10 INTS12 INTS2 INTS4 INTS8 INTS9
IRAK1 IREB2 IRF2BPL ISYNA1 ITGA3 ITGB8 ITIH3 ITPR3 JMJD6 JMJD7 JMY JUP KAT5 KAT6A KCMF1 KCNK1 KCTD14 KCTD3 KCTD5 KCTD9 KDM6A KEAP1 KIAA1671 KIAA2013 KIF1B
KIF1C KIF20A KIF22 KIF23 KIF2C KIFAP3 KIFBP KIRREL1 KLC1 KLC2 KLC3 KLHDC4 KNSTRN KNTC1 KRI1 KRR1 KRT13 L2HGDH LAD1 LAMTOR3 LARP1B LARP4 LARP6 LARS2 LATS1
LCLAT1 LDLR LDLRAP1 LEMD2 LEMD3 LENG1 LEO1 LIG3 LIG4 LIMK2 LIN37 LIN9 LLGL2 LLPH LMAN2L LMTK2 LOXHD1 LPCAT4 LRRC1 LRRC20 LRRC41 LRRC42 LRRC8A LRRC8C LRWD1
LSG1 LTBR LTV1 LUC7L LUC7L2 LYRM2 LYST LZTR1 LZTS2 MACC1 MAFF MAGEB2 MAK16 MALT1 MAN2B2 MANSC1 MAP1S MAP2K2 MAP2K3 MAP3K6 MAP3K7 MAP4K4 MAP4K5 MAPK1 MAPRE3
MAPT MAU2 MAX MBTPS1 MCC MCL1 MCMBP MDK MECR MED1 MED10 MED13 MED13L MED14 MED16 MED23 MED24 MED25 MED27 MED30 MED4 MED7 MELK MET METAP2
METTL15 METTL16 MFN1 MFN2 MGA MGAT2 MGRN1 MICAL3 MINPP1 MIS12 MIS18A MKLN1 MKNK1 MKRN2 MLEC MLF2 MLLT1 MLX MMS22L MOCOS MOCS2 MON2 MORC3 MOSPD1 MOV10
MPC2 MPHOSPH10 MREG MRFAP1 MRM1 MRPL14 MRPL17 MRPL23 MRPL38 MRPL4 MRPL44 MRPL47 MRPS10 MRPS18A MRPS18C MRPS21 MRPS33 MRPS34 MRPS6 MRPS7 MRS2 MRTO4 MSH6 MSI2 MSLN
MST1R MT-ATP8 MT-CYB MT-ND2 MT-ND3 MTA1 MTHFS MTIF3 MTMR3 MTO1 MTOR MTPAP MTUS1 MTX3 MUL1 MVK MYBBP1A MYO19 MYO1D MYO9A NAA16 NAA20 NAA25 NAA30 NAA35
NAAA NACC2 NARS1 NAV1 NCAPD3 NCAPG NCDN NCEH1 NCKAP1 NCS1 NDEL1 NDUFA11 NDUFA6 NDUFA7 NDUFAF6 NDUFB1 NDUFB6 NDUFB8 NDUFB9 NDUFS5 NDUFS8 NECAP1 NEK4 NELFA NELFB
NELFCD NF2 NFATC2IP NFIC NFU1 NHEJ1 NIF3L1 NKIRAS1 NKIRAS2 NKTR NLE1 NLRP2 NMD3 NOA1 NOAZFP NOB1 NOC2L NOC3L NOC4L NOCT NOL10 NOL3 NOL9 NOMO2 NOS1AP
NOSIP NOTCH2 NPC1L1 NPRL3 NRM NSD3 NSL1 NSUN5 NSUN6 NT5C2 NT5DC3 NT5E NTAQ1 NUB1 NUDT2 NUP188 NUP37 NUP85 OFD1 OGFOD1 OGFOD2 OMA1 ORC5 ORC6 OSBPL11
OSBPL2 OSBPL5 OSBPL6 OTUD6B P4HTM PABPC4 PAFAH2 PALD1 PALM PALS1 PAN2 PANK4 PANX1 PAPSS1 PARP2 PARP4 PARS2 PATJ PBK PCID2 PCYOX1 PCYOX1L PDCD11 PDCD2 PDCL
PDE6D PDK2 PDP1 PDPR PDSS1 PDZD8 PEDS1 PELO PES1 PEX14 PEX16 PFDN5 PFDN6 PFKFB2 PGM3 PGP PHAF1 PHC2 PHF12 PHF21A PHF23 PHKA2 PHLDA1 PHLDA2 PHLDB2
PI4K2A PIBF1 PIGG PIH1D1 PIK3C3 PIK3R4 PIP4K2C PISD PITPNC1 PKN2 PKP4 PLAUR PLCB3 PLD2 PLD3 PLEKHG4 PLEKHM2 PLXNA2 PM20D2 PNO1 PNPLA2 POGLUT1 POLE POLE2 POLG
POLI POLR1B POLR1C POLR1E POLR1F POLR2G POLR2H POLR3H POLRMT POMGNT1 POMP POP4 PPAT PPFIBP1 PPID PPM1D PPME1 PPP1R12A PPP1R13L PPP2CA PPP2CB PPP2R5C PPP2R5E PPP4R1 PPP4R3A
PPT2 PPWD1 PRAME PRC1 PREPL PRIM1 PRKAR1B PRKDC PRMT2IP PRMT3 PRNP PRPF39 PRPF4 PRPS1 PRPSAP1 PSMD1 PSMD12 PSMD2 PSME3 PSME4 PSMG1 PSMG4 PTCD1 PTDSS2 PTGFRN
PTGR2 PTK2 PTK7 PTP4A1 PTP4A2 PTPA PTPMT1 PTPN11 PTPN23 PTPRF PTPRG PURA PUS1 PWP1 PWP2 PXN PYCR3 PYGL PYROXD1 QARS QRICH1 QSER1 QSOX2 QTRT1 R3HCC1
RAB13 RAB25 RAB2B RAB31 RAD21 RAD51C RAD54B RAF1 RALGAPA1 RANBP2 RANBP9 RAP2A RAPH1 RARS1 RARS2 RASAL2 RAVER1 RBKS RBM12B RBM23 RBM26 RBM45 RBM5 RBM7 RBP1
RBPJ RECQL4 RECQL5 REEP4 REEP6 RELA RELL1 REPS1 RER1 REST REXO2 RFC2 RFX1 RGL2 RHBDD2 RHOT1 RIC8A RICTOR RILPL1 RIN1 RINT1 RIOK1 RIOK3 RMDN2 RMDN3
RNF123 RNF126 RNF14 RNF168 RNF170 RNF2 ROS1 RPA3 RPAP1 RPF1 RPL13A RPL7L1 RPP30 RPP38 RPRD1A RPS6KA1 RPS6KA4 RPUSD2 RREB1 RRM2B RRP1 RRP12 RRP9 RSL24D1 RTCA
RTKN RUSC1 SAAL1 SACK1B SACK1D SACK1F SACK1G SAP30BP SAPCD2 SCAI SCAP SCYL2 SDC4 SDHC SDHD SEC14L2 SEC24B SECISBP2L SELENOM SELENON SEMA3C SENP3 SENP6 SEPHS2 SEPTIN10
SERINC3 SERPINF2 SETD7 SGK3 SGPL1 SH2D4A SH3BP5L SH3GL1 SHCBP1 SHOC2 SHQ1 SHTN1 SIK2 SIL1 SIN3A SIRAL1 SIRAL2 SIRT3 SIRT6 SLAIN2 SLC25A19 SLC25A22 SLC25A32 SLC27A2 SLC27A4
SLC2A1 SLC37A4 SLC39A14 SLC41A3 SLC4A7 SLC52A2 SLC61A1 SLX9 SMAD3 SMAD4 SMARCAD1 SMARCAL1 SMC6 SMG7 SMG8 SMG9 SMN2 SMPD4 SMPDL3B SMURF2 SMYD2 SMYD4 SNAPIN SNIP1 SNX14
SNX24 SNX7 SNX9 SORBS3 SOX9 SPAG1 SPAG5 SPATS2 SPINT1 SPINT2 SPR SPRY4 SREBF2 SREK1 SRFBP1 SRGAP1 SRP14 SRP54 SRSF2 SRXN1 SS18 SSRP1 SSU72 STAM STARD13
STBD1 STC2 STK11IP STK3 STK32C STK39 STRN3 STXBP4 STYX SUCLG1 SUGP1 SUN1 SUOX SUPV3L1 SURF1 SYF2 SYT1 TAB1 TAB2 TAF1 TAF3 TAF4 TAF6L TAF7 TAF9
TANC1 TANC2 TAOK2 TARBP1 TARS3 TBC1D1 TBC1D15 TBC1D23 TBC1D24 TBC1D8 TBC1D8B TBCD TBCEL TBL3 TBPL1 TBX3 TCF25 TCF7L2 TCP11L1 TDRD3 TEFM TELO2 TENT2 TENT4B TEPSIN
TERF1 TERF2IP TEX2 TFB2M TFCP2 TFIP11 THADA THG1L THOC2 THUMPD2 THUMPD3 TIAL1 TIAM1 TIMELESS TIMM22 TIMM8A TIMM8B TIMP3 TINAGL1 TJP1 TLCD1 TM9SF3 TMA16 TMCO4 TMCO6
TMED1 TMEM106B TMEM126B TMEM131 TMEM135 TMEM147 TMEM214 TMEM222 TMEM51 TMEM70 TMPPE TMT1B TNFRSF10A TNFRSF12A TNK1 TNRC18 TNRC6C TOLLIP TOMM6 TONSL TOP3A TOP3B TOPBP1 TOR2A TPCN1
TPMT TPX2 TRAF6 TRAPPC10 TRAPPC4 TRAPPC6B TRAPPC9 TRERF1 TRIM11 TRIM23 TRIM27 TRIM32 TRIM47 TRIM5 TRIM72 TRIOBP TRIP13 TRIT1 TRMT1 TRMT2A TRMU TRPC1 TRPM4 TRRAP TSC22D2
TSEN15 TSEN34 TSEN54 TSG101 TSLIG3A TSPYL1 TSR2 TSR3 TSSC4 TTC19 TTC21B TTC4 TTC5 TTI1 TUBG1 TUBGCP2 TUBGCP4 TUBGCP5 TUSC2 TUT4 TWNK TXNDC17 UBA3 UBE2C UBE2E2
UBE2O UBE2S UBE2T UBE3A UBE3B UBE4A UBL4A UBP1 UBQLN4 UBR3 UBR4 UCKL1 UFC1 UGGT2 UGT8 UHRF1 ULK3 UNC45A UPF1 UPF2 UQCC6 UQCR11 URB1 URB2 URGCP
URI1 USP11 USP16 USP19 USP33 USP34 USP36 USP38 USP39 USP40 USP7 UTP11 UTP18 UTP23 UTP25 VANGL1 VCPIP1 VHL VIRMA VMP1 VPS16 VPS25 VPS28 VPS33A VPS35
VPS37A VPS41 VTI1A WASL WBP2 WDR47 WDR7 WDR73 WDR83 WDSUB1 WWC3 WWP2 WWTR1 XIAP XPO5 XPO7 XPOT XRCC3 YAP1 YBEY YES1 YIF1B YIPF3 YIPF5 YIPF6
YKT6 YTHDC2 ZBTB11 ZBTB2 ZBTB40 ZBTB7A ZBTB7B ZC2HC1A ZC3H7B ZCCHC17 ZFAND2B ZFC3H1 ZNF121 ZNF148 ZNF280C ZNF48 ZNF592 ZNFX1 ZNHIT2 ZW10 ZYG11B
